Organism: Homo sapiens
Source: Harmonizome dataset DGIdb Drug Targets 2026
Set type: drug
Association: protein-drug associations by data aggregation and curation
Measurement: association by data aggregation

Genes (8):
CASP7, ALOX15B, ALOX15, USP1, MAPT, VDR, CYP3A4, AR

Gene list: BITHIONOLATE SODIUM
Link: https://dgidb.org/results?searchType=drug&searchTerms=BITHIONOLATE SODIUM
